# Multiple acyl-CoA dehydrogenase deficiency, severe neonatal type

Organism: Homo sapiens
Source: Orphanet rare diseases and associated genes

Associated genes (4):
- ETFA (electron transfer flavoprotein subunit alpha): disease-causing germline mutation(s)
- ETFB (electron transfer flavoprotein subunit beta): disease-causing germline mutation(s)
- ETFDH (electron transfer flavoprotein dehydrogenase): disease-causing germline mutation(s)
- FLAD1 (flavin adenine dinucleotide synthetase 1): disease-causing germline mutation(s) (loss of function), PMID:27259049

Identifier: ORPHA:394529
Parent terms: is a Multiple acyl-CoA dehydrogenase deficiency
